# lipid droplet

Organism: Homo sapiens
Source: Harmonizome dataset GO Cellular Component Annotations 2025
Set type: cellular component
Association: gene-cellular component associations from curated gene annotations
Measurement: association by literature curation

Genes (89):
- ABHD4 (abhydrolase domain containing 4, N-acyl phospholipase B)
- ABHD5 (abhydrolase domain containing 5, lysophosphatidic acid acyltransferase)
- ACSL3 (acyl-CoA synthetase long chain family member 3)
- ACSL4 (acyl-CoA synthetase long chain family member 4)
- ADIG (adipogenin)
- AIFM2 (AIF family member 2, ferroptosis suppressor)
- ALDH3B2 (aldehyde dehydrogenase 3 family member B2)
- ALOX15 (arachidonate 15-lipoxygenase)
- ANXA2 (annexin A2)
- AUP1 (AUP1 lipid droplet regulating VLDL assembly factor)
- BCAP31 (B cell receptor associated protein 31)
- BSCL2 (BSCL2 lipid droplet biogenesis associated, seipin)
- C18orf32 (chromosome 18 open reading frame 32)
- CAV1 (caveolin 1)
- CES1 (carboxylesterase 1)
- CHKA (choline kinase alpha)
- CIDEA (cell death inducing DFFA like effector a)
- CIDEB (cell death inducing DFFA like effector b)
- CIDEC (cell death inducing DFFA like effector c)
- CKAP4 (cytoskeleton associated protein 4)
- CLDN11 (claudin 11)
- CLSTN3 (calsyntenin 3)
- CTDNEP1 (CTD nuclear envelope phosphatase 1)
- CYB5R3 (cytochrome b5 reductase 3)
- DGAT2 (diacylglycerol O-acyltransferase 2)
- DHRS3 (dehydrogenase/reductase 3)
- DHRSX (dehydrogenase/reductase X-linked)
- EDA (ectodysplasin A)
- EHD1 (EH domain containing 1)
- FAAH2 (fatty acid amide hydrolase 2)
- FABP4 (fatty acid binding protein 4)
- FAF2 (Fas associated factor family member 2)
- FIG4 (FIG4 phosphoinositide 5-phosphatase)
- G0S2 (G0/G1 switch 2)
- GAPDH (glyceraldehyde-3-phosphate dehydrogenase)
- GIMAP2 (GTPase, IMAP family member 2)
- GIMAP7 (GTPase, IMAP family member 7)
- HILPDA (hypoxia inducible lipid droplet associated)
- HSD17B11 (hydroxysteroid 17-beta dehydrogenase 11)
- HSD17B13 (hydroxysteroid 17-beta dehydrogenase 13)
- HSD3B7 (hydroxy-delta-5-steroid dehydrogenase, 3 beta- and steroid delta-isomerase 7)
- IRAK1 (interleukin 1 receptor associated kinase 1)
- IRGC (immunity related GTPase cinema)
- LDAF1 (lipid droplet assembly factor 1)
- LDAH (lipid droplet associated hydrolase)
- LIPE (lipase E, hormone sensitive type)
- LMBR1 (limb development membrane protein 1)
- LPCAT1 (lysophosphatidylcholine acyltransferase 1)
- LPCAT2 (lysophosphatidylcholine acyltransferase 2)
- NSDHL (NAD(P) dependent 3-beta-hydroxysteroid dehydrogenase NSDHL)
- OR6C6 (olfactory receptor family 6 subfamily C member 6)
- OSBPL2 (oxysterol binding protein like 2)
- PISD (phosphatidylserine decarboxylase)
- PLA2G4C (phospholipase A2 group IVC)
- PLIN1 (perilipin 1)
- PLIN2 (perilipin 2)
- PLIN3 (perilipin 3)
- PLIN4 (perilipin 4)
- PLIN5 (perilipin 5)
- PNPLA1 (patatin like domain 1, omega-hydroxyceramide transacylase)
- PNPLA2 (patatin like domain 2, triacylglycerol lipase)
- PNPLA3 (patatin like domain 3, 1-acylglycerol-3-phosphate O-acyltransferase)
- PNPLA4 (patatin like domain 4, phospholipase and triacylglycerol lipase)
- PNPLA5 (patatin like domain 5, triacylglycerol lipase)
- RAB18 (RAB18, member RAS oncogene family)
- RAB3GAP1 (RAB3 GTPase activating protein catalytic subunit 1)
- RAB40A (RAB40A, member RAS oncogene family)
- RAB40C (RAB40C, member RAS oncogene family)
- RAB5C (RAB5C, member RAS oncogene family)
- RAB7A (RAB7A, member RAS oncogene family)
- RAP1B (RAP1B, member of RAS oncogene family)
- RBP1 (retinol binding protein 1)
- RDH10 (retinol dehydrogenase 10)
- RNF213 (ring finger protein 213)
- RSAD2 (radical S-adenosyl methionine domain containing 2)
- SCCPDH (saccharopine dehydrogenase (putative))
- SDR16C5 (short chain dehydrogenase/reductase family 16C member 5)
- SET (SET nuclear proto-oncogene)
- SETSIP (SET like protein)
- SPART (spartin)
- TMT1A (thiol methyltransferase 1A)
- TRAF6 (TNF receptor associated factor 6)
- TSC1 (TSC complex subunit 1)
- UBE2G2 (ubiquitin conjugating enzyme E2 G2)
- VCP (valosin containing protein)
- VPS13A (vacuolar protein sorting 13 homolog A)
- VPS13C (vacuolar protein sorting 13 homolog C)
- ZFYVE1 (zinc finger FYVE-type containing 1)
- ZW10 (zw10 kinetochore protein)

Link: http://amigo.geneontology.org/amigo/term/GO:0005811
